# regulation of cell population proliferation

Organism: Macaca mulatta
Source: Gene Ontology annotations
Aspect: biological process
Further genes annotated only to more specific terms: 801
Evidence codes: IBA biological aspect of ancestor; IEA electronic annotation; ISS sequence or structural similarity

Any process that modulates the frequency, rate or extent of cell proliferation.

Genes annotated directly (5):
- C1H1orf56 (chromosome 1 C1orf56 homolog): involved in, IBA; IEA
- CXCL10 (C-X-C motif chemokine ligand 10): involved in, IEA; ISS
- SMIM22 (small integral membrane protein 22): involved in, IBA; IEA
- SOX9 (SRY-box transcription factor 9): involved in, ISS
- TGFB2 (transforming growth factor beta 2): involved in, ISS; IEA

Genes annotated directly: involved in, IBA (27):
- ALK (ALK receptor tyrosine kinase)
- BCL6 (BCL6 transcription repressor)
- BCL6B (BCL6B transcription repressor)
- BRICD5 (BRICHOS domain containing 5)
- ECRG4 (ECRG4 augurin precursor)
- GKN1 (gastrokine 1)
- GKN2 (gastrokine 2)
- JUN (Jun proto-oncogene, AP-1 transcription factor subunit)
- JUNB (JunB proto-oncogene, AP-1 transcription factor subunit)
- JUND (JunD proto-oncogene, AP-1 transcription factor subunit)
- LOC114675504
- LTK (leukocyte receptor tyrosine kinase)
- STAT1 (signal transducer and activator of transcription 1)
- STAT2 (signal transducer and activator of transcription 2)
- STAT3 (signal transducer and activator of transcription 3)
- STAT4 (signal transducer and activator of transcription 4)
- STAT5A (signal transducer and activator of transcription 5A)
- STAT5B (signal transducer and activator of transcription 5B)
- STAT6 (signal transducer and activator of transcription 6)
- TFAP2A (transcription factor AP-2 alpha)
- TFAP2B (transcription factor AP-2 beta)
- TFAP2C (transcription factor AP-2 gamma)
- TFAP2D (transcription factor AP-2 delta)
- TFAP2E (transcription factor AP-2 epsilon)
- TGFB1 (transforming growth factor beta 1)
- TGFB3 (transforming growth factor beta 3)
- TNFRSF9 (TNF receptor superfamily member 9)

Genes annotated directly: involved in, IEA (61):
- TRNP1 (TMF1 regulated nuclear protein 1)
- MEAK7 (MTOR associated protein, eak-7 homolog)
- AVPR1B (arginine vasopressin receptor 1B)
- HRAS (HRas proto-oncogene, GTPase)
- CSF1R (colony stimulating factor 1 receptor)
- PKD2 (polycystin 2, transient receptor potential cation channel)
- BMP7 (bone morphogenetic protein 7)
- NACC1 (nucleus accumbens associated 1)
- TRAPPC14 (trafficking protein particle complex subunit 14)
- IER5 (immediate early response 5)
- EMILIN1 (elastin microfibril interfacer 1)
- SIX3 (SIX homeobox 3)
- PID1 (phosphotyrosine interaction domain containing 1)
- BMPR2 (bone morphogenetic protein receptor type 2)
- JUP (junction plakoglobin)
- SQLE (squalene epoxidase)
- ARG1 (arginase 1)
- SHH (sonic hedgehog signaling molecule)
- TNFAIP3 (TNF alpha induced protein 3)
- CIB1 (calcium and integrin binding 1)
- FES (FES proto-oncogene, tyrosine kinase)
- EID2 (EP300 interacting inhibitor of differentiation 2)
- INHA (inhibin subunit alpha)
- RNF126 (ring finger protein 126)
- CLU (clusterin)
- TMIGD1 (transmembrane and immunoglobulin domain containing 1)
- CCDC88A (coiled-coil domain containing 88A)
- F7DC82
- JAG2 (jagged canonical Notch ligand 2)
- DNAJA3 (DnaJ heat shock protein family (Hsp40) member A3)
- KCNH1 (potassium voltage-gated channel subfamily H member 1)
- NPM1 (nucleophosmin 1)
- ERBB2 (erb-b2 receptor tyrosine kinase 2)
- NACC2 (NACC family member 2)
- SOS1 (SOS Ras/Rac guanine nucleotide exchange factor 1)
- ATG13 (autophagy related 13)
- SIRT1 (sirtuin 1)
- ADGRG1 (adhesion G protein-coupled receptor G1)
- TIAL1 (TIA1 cytotoxic granule associated RNA binding protein like 1)
- FLT1 (fms related receptor tyrosine kinase 1)
- ERBB3 (erb-b2 receptor tyrosine kinase 3)
- S100A11 (S100 calcium binding protein A11)
- NGFR (nerve growth factor receptor)
- JTB (jumping translocation breakpoint)
- DVL2 (dishevelled segment polarity protein 2)
- PIAS1 (protein inhibitor of activated STAT 1)
- CDK6 (cyclin dependent kinase 6)
- TCFL5 (transcription factor like 5)
- NKX3-1 (NK3 homeobox 1)
- PF4 (platelet factor 4)
- BEX4 (brain expressed X-linked 4)
- BIRC6 (baculoviral IAP repeat containing 6)
- MZB1 (marginal zone B and B1 cell specific protein)
- INSM1 (INSM transcriptional repressor 1)
- MDM4 (MDM4 regulator of p53)
- CXCL11 (C-X-C motif chemokine ligand 11)
- ERBB4 (erb-b2 receptor tyrosine kinase 4)
- AMELX (amelogenin X-linked)
- HP1BP3 (heterochromatin protein 1 binding protein 3)
- KIT (KIT proto-oncogene, receptor tyrosine kinase)
- SAV1 (salvador family WW domain containing protein 1)

Identifier: GO:0042127
Parent terms: is a regulation of cellular process
Regulates: regulates cell population proliferation
Child terms with annotated genes: positive regulation of cell population proliferation (507); negative regulation of cell population proliferation (358); regulation of mesenchymal cell proliferation (8); regulation of skeletal muscle cell proliferation (9); regulation of osteoblast proliferation (17); regulation of fibroblast proliferation (33); regulation of smooth muscle cell proliferation (73); regulation of epithelial cell proliferation (183); regulation of cardiac muscle cell proliferation (14); regulation of glial cell proliferation (9); regulation of cell proliferation involved in tissue homeostasis (1); regulation of fat cell proliferation (6); regulation of leukocyte proliferation (146); regulation of hair follicle cell proliferation (1); regulation of cell proliferation in bone marrow (2); regulation of stem cell proliferation (26); regulation of glomerular mesangial cell proliferation (4); regulation of chorionic trophoblast cell proliferation (3); regulation of trophectodermal cell proliferation (1); regulation of cell proliferation involved in heart morphogenesis (6); regulation of neural precursor cell proliferation (28); regulation of myoblast proliferation (9)
